hereditary spastic paraplegia 72B
Rattus norvegicus, Alliance of Genome Resources disease annotations

A hereditary spastic paraplegia that has material basis in compound heterozygous mutation in the REEP2 gene on chromosome 5q31.

Identifier: DOID:0070642
Synonyms: autosomal recessive spastic paraplegia type 72; spastic paraplegia 72, autosomal recessive; spastic paraplegia 72B; spastic paraplegia 72B, autosomal recessive; SPG72B
Parent terms: is a autosomal recessive disease; is a hereditary spastic paraplegia
Evidence codes: IEA electronic annotation

Associated genes (1):
- Reep2 (receptor accessory protein 2): implicated via orthology, IEA based on REEP2 (Hsa)
